CNTLN (Homo sapiens): relations recorded in MSigDB transcription factor motif sets

CNTLN has its expression controlled by ALX1; AR; CDX2; CEBPA; CEBPG; CRX; CUX1; ESR1; ESRRA; ETS2; FOXA2; FOXJ2; GATA1; GATA6; HAND1; HNF1A; LEF1; MECOM; MEF2A; MEIS1; NFE2L1; PBX1; POU2F1; POU6F1; PRRX2.
CNTLN has its expression controlled by RORA; SF1; TCF3; TCF4; TFAP4; TRAF4; VSX1; ZNF384.